Organism: Homo sapiens
Source: ChEA3, ARCHS4 co-expression library
Content: the 300 genes whose expression follows the factor's most closely across public RNA-seq samples

Co-expressed genes (300):
GRK2 SF1 LENG8 KMT2D KLF13 FBRS SRRM2 PACS1 SMCR8 MLLT6 ARHGEF1 STAT6 MCL1 AKNA EHBP1L1 PBX2 NBEAL2 ACIN1 PCNX3 MARK2 UPF1 SUN2 DNM2 FMNL1 SEC16A
BCL9L PPP6R1 KMT2B MYO9B ELF4 ARAP1 RAPGEF1 SBNO2 ZBTB7B SUPT6H CPSF7 BAZ2A JADE2 CYTH1 TYK2 CSK PPP1R9B SP1 MYH9 CCDC88C ARHGAP30 CIC CHD3 ARHGAP45 ISY1-RAB43
SRCAP PRRC2A STK10 ZMIZ2 ATXN7L3 ETS1 TRIM25 RNF44 EML3 CCDC88B KHNYN MEF2D DENND4B HNRNPUL1 ANAPC2 SETD1B TMC8 XPO6 CSNK1G2 PRR12 PSD4 ADAR KDM5C U2AF2 WDTC1
TAP2 ARHGAP4 ARHGEF18 TMC6 NOP9 SEPTIN9 MINK1 SH3BP1 DOCK2 CLASRP CARMIL2 MKNK2 GMIP ZDHHC5 TMEM259 PITPNM1 INPPL1 POM121 ADCY7 GAK CRTC2 DOCK8 ARHGEF2 IGF2R ZSWIM8
SNRNP70 TLN1 UBTF BLTP2 ABCA7 ADGRE5 MAP3K3 FAM53B PLCB2 NUP210 EP300 WIPF1 CARD11 CREBBP IL4R LRCH4 PIK3CD PTK2B GIGYF1 HDAC7 REXO1 PREX1 RASGRP2 TNRC18 ATXN1L
TRRAP TMEM63A HNRNPL MED13L RXRA PIEZO1 GRK6 RARA RAB43 FAM120A OGFR DDX17 FAM193B IKZF1 SYMPK TRANK1 PATL1 PPP1R18 DCAF15 TTC7A MAP3K11 RAB35 TCF20 ZNF865 SSH2
FOSL2 LASP1 ARHGAP27 ZNF646 GNAI2 MOGS LRP10 EFHD2 CSNK1D MSN KLF2 PKN1 DIAPH1 HLA-A TATDN2 WAS ATXN2L NUFIP2 NADK FAM78A ATP2A3 AKT1 TRAPPC10 CORO1A EEIG1
TAOK2 ITGAL SLC6A6 PXN VASP MAML1 MYO1G ENGASE IQGAP1 TCIRG1 INTS1 SKI RASAL3 ASXL1 NFKB2 SBF1 TLE3 ANKRD52 NLRC5 SF3A1 NUMA1 RIN3 MAPKAPK2 AHNAK STAT5B
LCP1 SH3BP5L PRPF8 SIPA1 MOB3A SMAP2 NOP53 CMTR1 GGA3 PPTC7 WDR81 ARRB2 WDR26 TGOLN2 CAPN15 LDB1 HNRNPUL2-BSCL2 SMG5 GATAD2A PPP1R12C TCF7 TBC1D2B ZDHHC18 MTA2 PGGHG
HLA-B PARVG UBR4 SART1 APH1A PARP10 WNK1 TXNIP DDX39B EIF4G1 PRRC2B RASSF3 TLE5 ATP11B HCLS1 PRKD2 TGFB1 DENND3 TEPSIN PHRF1 GLYR1 FLII FBRSL1 PRKCSH CDKN1B
BAG6 WDR82 MBD6 HIPK1 CANT1 NCOR2 PTPN6 BRD2 SLC12A9 ERGIC1 ERF FUS EVL MED15 USP19 SMG1 AKAP17A HNRNPUL2 BTN3A1 MYO1F ZNF217 ATG16L2 PAK2 IGHD1-1 IGHD1-14
IGHD1-20 IGHD1-26 IGHD1-7 IGHD1OR15-1A IGHD1OR15-1B IGHD2-21 IGHD4-11 IGHD4-17 IGHD4-23 IGHD4-4 IGHD4OR15-4A IGHD4OR15-4B IGHD5-12 IGHD5-18 IGHD5-24 IGHD5-5 IGHD5OR15-5A IGHD5OR15-5B IGHD6-13 IGHD6-19 IGHD6-25 IGHD6-6 IGHD7-27 IGHVIII-22-2 TRBD1

Transcription factor: KDM2A (lysine demethylase 2A)
